Compound: PD231237
Species: Homo sapiens
Database: Probes & Drugs

Targets (4):
- GAA (alpha glucosidase): biochemical pActivity 4.8
- NPC1 (NPC intracellular cholesterol transporter 1): biochemical pActivity 7.0
- RAB9A (RAB9A, member RAS oncogene family): biochemical pActivity 7.05
- RORC (RAR related orphan receptor C): biochemical pActivity 6.3
